Structure: V3L
Species: Caenorhabditis elegans
Database: Alliance of Genome Resources curated wild-type expression
Description: Seam hypodermal cell, postembryonic blast cell
Identifier: WBbt:0004898
Parent terms: is a seam cell; is a V cell

Genes expressed here (21):
- cam-1 (Tyrosine-protein kinase receptor cam-1): (Nematoda Life Stage, in situ reporter) PMID:10476968
- cdh-3 (Cadherin-3): (Nematoda Life Stage, in situ reporter) PMID:9012534
- ceh-16 (Homeobox protein engrailed-like ceh-16): (Nematoda Life Stage, in situ reporter) PMID:15659483
- ceh-20 (Homeobox protein ceh-20): (Nematoda Life Stage, in situ reporter) PMID:15750187
- cki-1 (Cyclin-dependent kinase inhibitor 1): (Nematoda Life Stage, in situ reporter) PMID:9716524
- cye-1 (G1/S-specific cyclin-E): (Nematoda Life Stage, immunohistochemistry) PMID:12606285
- daf-3 (Smad protein daf-3): (Nematoda Life Stage, in situ reporter) PMID:9334330
- dpy-19 (C-mannosyltransferase dpy-19): (Nematoda Life Stage, in situ reporter) PMID:11023868
- egl-18 (Putative transcription factor egl-18): (Nematoda Life Stage, in situ reporter) PMID:23633508
- hbl-1 (C2H2-type domain-containing protein;Hunchback-like protein): (Nematoda Life Stage, in situ reporter) PMID:9917360
- lin-14 (Protein lin-14): (Nematoda Life Stage, immunohistochemistry) PMID:1916265; (Nematoda Life Stage, immunohistochemistry) PMID:2922060
- lin-22 (Helix-loop-helix protein lin-22): (L2 larva Ce, RNA in situ) PMID:29108019
- nhr-168 (Nuclear Hormone Receptor family): (Nematoda Life Stage, in situ reporter) PMID:11997343
- nhr-25 (Nuclear hormone receptor family member nhr-25): (Nematoda Life Stage, in situ reporter) PMID:10772806
- pal-1 (Homeobox protein pal-1): (embryo Ce, in situ reporter) PMID:31923384
- pax-3 (Paired box protein 3 homolog): (embryo Ce, in situ reporter) PMID:26953187
- peb-1 (FLYWCH-type zinc finger-containing protein peb-1): (Nematoda Life Stage, immunohistochemistry) PMID:15581870
- plx-1 (Sema domain-containing protein): (Nematoda Life Stage, in situ reporter) PMID:11959816
- rnt-1 (Runt-related transcription factor rnt-1): (Nematoda Life Stage, in situ reporter) PMID:16236764
- scc-1 (Sister chromatid cohesion protein 1): (Nematoda Life Stage, immunohistochemistry) PMID:12808038
- vab-1 (Ephrin receptor 1): (Nematoda Life Stage, in situ reporter) PMID:22197242
